Organism: Mus musculus
Source: miEAA, NPInter mature

microRNAs (16):
- mmu-miR-124-3p
- mmu-miR-181a-5p
- mmu-miR-181b-5p
- mmu-miR-181c-5p
- mmu-miR-181d-5p
- mmu-miR-183-3p
- mmu-miR-216b-5p
- mmu-miR-23a-3p
- mmu-miR-23b-3p
- mmu-miR-30a-3p
- mmu-miR-30b-3p
- mmu-miR-30c-2-3p
- mmu-miR-30d-5p
- mmu-miR-30e-3p
- mmu-miR-346-5p
- mmu-miR-384-3p

microRNA set: Ago2
